cell differentiation
Danio rerio, Gene Ontology annotations

The cellular developmental process in which a relatively unspecialized cell, e.g. embryonic or regenerative cell, acquires specialized structural and/or functional features that characterize a specific cell. Differentiation includes the processes involved in commitment of a cell to a specific fate and its subsequent development to the mature state.

Identifier: GO:0030154
Parent terms: is a cellular developmental process
Child terms with annotated genes: vasculogenesis (34); osteoblast differentiation (9); chondrocyte differentiation (14); hematopoietic progenitor cell differentiation (71); leukocyte differentiation (67); oocyte differentiation (29); glial cell differentiation (90); cell differentiation in spinal cord (45); cell differentiation in hindbrain (8); hypothalamus cell differentiation (7); neurogenesis (786); myeloid cell differentiation (145); neuron differentiation (653); epithelial cell differentiation (223); cardiocyte differentiation (58); skeletal muscle cell differentiation (6); endodermal cell differentiation (11); tendon cell differentiation (3); muscle cell differentiation (186); cell fate commitment (111); fat cell differentiation (7); myoblast differentiation (2); mesodermal cell differentiation (13); cell development (1233); spermatid differentiation (34); mesenchymal cell differentiation (107); pigment cell precursor differentiation (1); stem cell differentiation (148); neuromast mantle cell differentiation (1); pigment cell differentiation (38); notochord cell differentiation (12); corticotropin hormone secreting cell differentiation (1); transdifferentiation (2); chorionic trophoblast cell differentiation (2); cell differentiation involved in kidney development (36); renal filtration cell differentiation (24); pericyte cell differentiation (3)
Aspect: biological process
Further genes annotated only to more specific terms: 1549
Evidence codes: IBA biological aspect of ancestor; IEA electronic annotation; IMP mutant phenotype

Genes annotated directly (1):
- ptf1a (pancreas associated transcription factor 1a): acts upstream of or within, IMP PMID:15183727

Genes annotated directly: involved in, IBA (106):
acvrl1 agrn blk bsx cav1 cdx4 ddx3xa ddx3xb dlx1a dlx2a dlx2b dlx4a dlx4b dlx5a dlx6a elf1 elf2b elf3 elk1 elk4 erfl1 erfl3 etv4 etv5a etv5b
fev fli1 fli1rs foxh1 frk fsta fstl4 fyna fynb ggnbp2 gsk3ba gsk3bb hck hhex hmx3b hnf4a hnf4g jak1 jak3 mef2ca mef2cb nhsa nhsb nhsl1a nhsl1b
nhsl2 nhsl3 nkx1-2a nkx1-2b nkx2-9 nkx2.2a nkx3.3 nkx6-2 nkx6-3 nr1d1 nr1d4a nr1h3 nr1h5 nr2f1a nr2f1b nr2f5 nr2f6b nrg1 pnx pparaa pparda ptk6a ptpn6 raraa rarab
rarga rargb rxraa rxrab rxrba rxrbb rxrga rxrgb si:ch73-340m8.2 si:ch73-362m14.2 smad1 smad10a smad2 smad4a smad5 smad6a smad9 spdef spi1a spi2 src srms tgfb1b thraa thrb
tmeff1a tmeff2a tmeff2b vdra vdrb yes1

Genes annotated directly: involved in, IEA (40):
- afdna (afadin, adherens junction formation factor a)
- cchcr1 (coiled-coil alpha-helical rod protein 1)
- cd9a (CD9 molecule a)
- cubn (cubilin (intrinsic factor-cobalamin receptor))
- en1a (engrailed homeobox 1a)
- etv6 (ETS variant transcription factor 6)
- foxl2b (forkhead box L2b)
- foxq1b (forkhead box Q1b)
- foxq2 (forkhead box Q2)
- hivep2b (HIVEP zinc finger 2b)
- hopx (HOP homeobox)
- hspg2 (heparan sulfate proteoglycan 2)
- insm1a (INSM transcriptional repressor 1a)
- insm1b (INSM transcriptional repressor 1b)
- insm2 (INSM transcriptional repressor 2)
- lef1 (lymphoid enhancer binding factor 1)
- ndrg1b (N-myc downstream regulated 1b)
- notch1a (notch receptor 1a)
- notch1b (notch receptor 1b)
- notch2 (notch receptor 2)
- notchl (notch receptor, like)
- otud5a (OTU deubiquitinase 5a)
- otud5b (OTU deubiquitinase 5b)
- pax10 (paired box 10)
- pax6a (paired box 6a)
- pax6b (paired box 6b)
- ppdpfa (pancreatic progenitor cell differentiation and proliferation factor a)
- ppdpfb (pancreatic progenitor cell differentiation and proliferation factor b)
- ptk2ab (protein tyrosine kinase 2ab)
- rax (retina and anterior neural fold homeobox)
- rx1 (retinal homeobox gene 1)
- rx2 (retinal homeobox gene 2)
- tdrd5 (tudor domain containing 5)
- tdrd7a (tudor domain containing 7 a)
- tdrd7b (tudor domain containing 7 b)
- wnt7ab (wingless-type MMTV integration site family, member 7Ab)
- wnt7ba (wingless-type MMTV integration site family, member 7Ba)
- wnt7bb (wingless-type MMTV integration site family, member 7Bb)
- wu:fb58h05 (wu:fb58h05)
- zfpm1 (zinc finger protein, FOG family member 1)

Genes annotated directly: involved in, IBA; IEA (14):
foxa2, zfpm2a, foxd3, foxl3, foxc1a, si:rp71-45k5.2, foxc1b, foxd2, foxi3b, foxi3a, foxa, foxe1, foxd1, foxq1a
